phosphoribosylanthranilate isomerase activity
Candida tropicalis MYA-3404, Gene Ontology annotations

Catalysis of the reaction: N-(5-phospho-beta-D-ribosyl)anthranilate = 1-(2-carboxyphenylamino)-1-deoxy-D-ribulose 5-phosphate.

Identifier: GO:0004640
Parent terms: is a intramolecular oxidoreductase activity, interconverting aldoses and ketoses
Aspect: molecular function
Evidence codes: IEA electronic annotation

Genes annotated directly (1):
- TRP1 (phosphoribosylanthranilate isomerase): enables, IEA
